Relations of Saccharomyces cerevisiae MSR1 in curated interaction databases, through Pathway Commons

MSR1 interacts with CCR4 (BioGRID) [PMID 29158339]; MPD2 (IntAct/BioGRID) [PMID 10688190].